LCORL (ligand dependent nuclear receptor corepressor like)
Homo sapiens, ChEA3 tissue library, heart

Content: genes co-expressed with the factor in samples of this tissue

Co-expressed genes (300):
CNTLN, ACVR2A, CCDC88A, ZNF254, DPY19L4, THAP9, RNF2, CEP152, SUZ12, PUS7L, ZNF876P, CCDC18, CCDC171, ABRAXAS1, N4BP2, RP11-255H23.2, USP6NL, FAM111B, GUCY1A2, DNAH14, KRABD5, RP11-1023L17.1, DMXL2, BARD1, SOX5,
LSM11, ZNF678, TULP4, ZNF780A, WRN, ASXL3, MBOAT1, SMAD5, RLF, ANKRD36C, PRELID2, NAB1, ZNF614, STXBP4, GPATCH2L, EFCAB13, ZNF519, ATAD2B, CREB1, ZBTB35, GPRASP3, ZNF573, DEPDC1, CUL5, ANKRD36,
SPATA17, NSUN3, SLF1, RP11-484L7.1, TTC21B, RAB11FIP2, DYRK2, CSRNP3, STX17, GPATCH2, ZBTB10, EDRF1, ZNF529, ANKRD26, ZFP82, ZNF829, ERCC8, ZNF790, ZNF22, EPC1, MIER3, SASS6, CEP192, MRPL42, ZNF420,
RSBN1, RSRC1, ZNF141, XKR4, WDR89, MCPH1, ZNF551, USP3, ERCC6L2, ZNF736, ZNF107, HDAC9, ARL5B, WDR70, RP11-33B1.1, ZNF625, MYO9A, C21orf91, ZNF543, SP4, ESCO2, ZNF845, PTBP2, METTL15, ZNF548,
LMBR1, MAGI2, KIAA1586, MTERF1, MCM9, ERBB4, METTL6, GABPB1, SAMD5, ZNF644, SYT16, NUGGC, LPAR4, MACROD2, TPH2, RBM26, ZNF28, ZNF595, ZMYM4, INO80D, CRISPLD1, AC159540.14, BIRC6, DNAI4, PANK3,
ZNF701, ADGRL3, MIB1, PDS5B, SLC25A24, ZNF273, SPATA7, ZFP14, CNOT10, ZNF354C, SACK1A, CEP70, NAALADL2, SMIM8, AKAP5, ZNF480, ANKEF1, ZBTB44, ZNF569, OBI1, MIS18BP1, EFHC1, ZNF268, NOTCH2NLA, AC000367.1,
PABPC4L, TBC1D32, FAM149B1, ZNF451, IKZF2, CDC14A, ZNF492, NRIP1, FRMD4B, CENPC, HAUS2, CSNK1A1, ZNF788P, SPICE1, PTAR1, SLC16A10, SPEF2, IGFL4, KIF20B, GNB4, KLF12, RP11-705C15.2, HMMR, RASGRP1, MAP9,
DYNAP, POT1, ZNF12, DONSON, SPIN4, ZNF44, CDK6, HLTF, GSTO2, ZNF14, SUMO4, CCNE2, ADAM32, CEP57, TRPC6, KCNJ6, GAS2L3, RANBP17, ZNF714, ZNF140, EFCAB3, CEP162, ARMH4, BACH2, TTC5,
ANKRD18A, ZNF805, SUZ12P1, SNX16, CFAP44, DTWD1, IFT38, KIF27, ASPM, SLC35A3, TBL1XR1, RGS9, SYDE2, FOXP2, BTBD3, TEX35, PYGO1, ZNF627, ZNF154, DLEU1, PEX1, LRRC37A15P, ZNF225, RP5-994D16.11, ZNF322,
LRRC74B, ATF2, HYCC2, SWT1, ZNF559-ZNF177, WDFY3, SETMAR, CUBN, MMP16, MED6, CA5B, GEMIN6, FANCC, TMEM33, OFD1, ZCCHC7, MNAT1, LTN1, HSD17B2, RP11-382A20.3, ZNF527, MPHOSPH9, ALG10, HFM1, RP11-98J23.2,
FAM135A, SGO1, ZNF549, ANGEL2, ZNF43, PRLR, ZNF197, ZNF250, ZNF33B, TOP2B, RFX3, SMAD2, TRAPPC3L, ZNF462, SERPINA10, TMPO, TOX, FBXO43, NSD3, TMF1, KRIT1, CEP290, SLITRK5, ZNF426, LRRC37B,
RP11-453N18.1, CNTRL, WARS2, ZNF850, CCNT2, KIF14, DGKH, CLHC1, ZBTB1, KBTBD7, IL1RAPL1, JMJD1C, CDS1, U2SURP, NPAP1, FAM227A, B4GALT6, PDP2, MAGI3, HAUS6, SMAD1, MAPK8, STIM2, ZNF836, ZKSCAN7
